Organism: Homo sapiens
Source: Harmonizome dataset GeneRIF Biological Term Annotations
Set type: biological term
Association: gene-biological term associations from literature-supported statements describing functions of genes
Measurement: association by literature curation

Genes (11):
C9 CD59 FGFR2 HAMP MAOA PLAU RET SLC6A4 SPINK7 TMPRSS6 TNFRSF11B

Gene set: correspondence
